Organism: Homo sapiens
Source: Alliance of Genome Resources disease annotations
Evidence codes: IAGP association of genotype and phenotype

Associated genes (1):
- ITPR1 (inositol 1,4,5-trisphosphate receptor type 1): implicated, IAGP PMID:21555639; IAGP PMID:20082166; IAGP

Disease: spinocerebellar ataxia 15
An autosomal dominant cerebellar ataxia that is characterized by progressive ataxia, nystagmus, dysarthria and dysphagia, has material basis in mutation in the ITPR1 gene.
Identifier: DOID:0050965
Synonyms: SCA15; SCA16; spinocerebellar ataxia 16; spinocerebellar ataxia type 15; spinocerebellar ataxia type 15/16; spinocerebellar ataxia type 16
Parent terms: is a autosomal dominant cerebellar ataxia
